mitotic metaphase chromosome alignment
Mus musculus, Gene Ontology annotations

A chromosome localization process whereby chromosomes are positioned in a specific order and orientation at the metaphase plate (spindle equator), during mitotic chromosome segregation. This alignment ensures that each daughter cell will receive the correct number of chromosomes during cell division.

Identifier: GO:0007080
Parent terms: is a metaphase chromosome alignment; is a mitotic cell cycle process; part of mitotic sister chromatid segregation
Child terms with annotated genes: attachment of mitotic spindle microtubules to kinetochore (19); microtubule plus-end directed mitotic chromosome migration (1); repair of mitotic kinetochore microtubule attachment defect (2)
Aspect: biological process
Evidence codes: IBA biological aspect of ancestor; IEA electronic annotation; IMP mutant phenotype; ISO sequence orthology; ISS sequence or structural similarity

Genes annotated directly (11):
- Ankrd53 (ankyrin repeat domain 53): involved in, ISS; IBA; ISO
- Cenpa (centromere protein A): involved in, IBA
- H3f3c (H3 histone, family 3C): involved in, IBA
- Cdc23 (CDC23 cell division cycle 23): involved in, ISO
- Spdl1 (spindle apparatus coiled-coil protein 1): involved in, ISS; IBA; IEA; ISO
- Kifc5b (kinesin family member C5B): involved in, ISO
- Chmp3 (charged multivesicular body protein 3): involved in, IEA
- Ccnb1 (cyclin B1): involved in, IBA; IEA; ISO
- Cdca8 (cell division cycle associated 8): involved in, IBA; IEA; ISO
- Psrc1 (proline/serine-rich coiled-coil 1): involved in, ISS; IBA; IEA; ISO
- Kif18a (kinesin family member 18A): acts upstream of or within, IMP (occurs in spermatogonium) PMID:20981276 | involved in, ISS; IEA; ISO

Genes annotated directly: involved in, ISS; IEA; ISO (10):
- Ccdc66 (coiled-coil domain containing 66)
- Cul3 (cullin 3)
- Eml3 (echinoderm microtubule associated protein like 3)
- Kif14 (kinesin family member 14)
- Kif22 (kinesin family member 22)
- Nudc (nudC nuclear distribution protein)
- Seh1l (SEH1-like (S. cerevisiae)
- Ska1 (spindle and kinetochore associated complex subunit 1)
- Ska2 (spindle and kinetochore associated complex subunit 2)
- Ska3 (spindle and kinetochore associated complex subunit 3)

Genes annotated directly: involved in, IEA; ISO (19):
- Chmp7 (charged multivesicular body protein 7)
- Vps4b (vacuolar protein sorting 4B)
- Pibf1 (progesterone immunomodulatory binding factor 1)
- Chmp2a (charged multivesicular body protein 2A)
- Chmp1a (charged multivesicular body protein 1A)
- Chmp5 (charged multivesicular body protein 5)
- Zw10 (zw10 kinetochore protein)
- Vps4a (vacuolar protein sorting 4A)
- Nup62 (nucleoporin 62)
- Chmp2b (charged multivesicular body protein 2B)
- Chmp1b (charged multivesicular body protein 1B)
- Chmp6 (charged multivesicular body protein 6)
- Kpnb1 (karyopherin subunit beta 1)
- Rab11a (RAB11A, member RAS oncogene family)
- Becn1 (beclin 1, autophagy related)
- Chmp4c (charged multivesicular body protein 4C)
- Rrs1 (ribosome biogenesis regulator 1)
- Pinx1 (PIN2/TERF1 interacting, telomerase inhibitor 1)
- Dctn2 (dynactin 2)

Genes annotated directly: involved in, ISS; ISO (4):
Cenpe Eml4 Kif2c Kifc1

Further genes annotated to more specific terms (14):
- Nuf2 (NUF2, NDC80 kinetochore complex component)
- Aurkb (aurora kinase B)
- Mad1l1 (MAD1 mitotic arrest deficient 1-like 1)
- Champ1 (chromosome alignment maintaining phosphoprotein 1)
- Snhg15 (small nucleolar RNA host gene 15)
- Cdt1 (chromatin licensing and DNA replication factor 1)
- Sirt1 (sirtuin 1)
- Ndc80 (NDC80 kinetochore complex component)
- Cenpc1 (centromere protein C1)
- Mis12 (MIS12 kinetochore complex component)
- Kat2b (K(lysine) acetyltransferase 2B)
- Ttk (Ttk protein kinase)
- Mapre1 (microtubule-associated protein, RP/EB family, member 1)
- Kat5 (K(lysine) acetyltransferase 5)
